Relations of Homo sapiens UPK3BL1 in curated interaction databases, through Pathway Commons

UPK3BL1 interacts with ACVR2B (BioGRID) [PMID 33961781]; ASIC4 (IntAct/BioGRID) [PMID 28514442, 33961781]; BTN2A1 (IntAct/BioGRID) [PMID 26186194, 28514442, 33961781]; C3orf52 (BioGRID) [PMID 33961781]; EDAR (BioGRID) [PMID 33961781]; ENTREP1 (BioGRID) [PMID 26186194]; EVA1C (IntAct/BioGRID) [PMID 26186194, 28514442, 33961781]; FSHR (IntAct/BioGRID) [PMID 28514442, 33961781]; HEPACAM2 (BioGRID) [PMID 26186194]; ICOSLG (IntAct/BioGRID) [PMID 28514442, 33961781]; IL20RA (IntAct/BioGRID) [PMID 28514442, 33961781]; IL22RA1 (BioGRID) [PMID 33961781]; KCNMB3 (BioGRID) [PMID 33961781]; KCNS3 (IntAct/BioGRID) [PMID 28514442, 33961781]; LRRTM1 (IntAct/BioGRID) [PMID 28514442, 33961781]; MCOLN3 (IntAct/BioGRID) [PMID 26186194, 28514442, 33961781]; PCDHB16 (IntAct/BioGRID) [PMID 28514442, 33961781]; PCDHB6 (BioGRID) [PMID 33961781]; PLXDC2 (IntAct/BioGRID) [PMID 28514442, 33961781]; RNF149 (BioGRID) [PMID 33961781]; RXFP1 (BioGRID) [PMID 33961781]; SCAP (BioGRID) [PMID 33961781]; SMIM5 (BioGRID) [PMID 33961781]; SPACA1 (BioGRID) [PMID 26186194]; SPINT2 (IntAct/BioGRID) [PMID 26186194, 28514442, 33961781].
UPK3BL1 interacts with SRPRB (BioGRID) [PMID 26186194]; TAS1R2 (BioGRID) [PMID 33961781]; TBXA2R (BioGRID) [PMID 33961781]; TEX264 (BioGRID) [PMID 26186194]; TEX28 (IntAct/BioGRID) [PMID 28514442, 33961781]; TEX28P1 (IntAct/BioGRID) [PMID 28514442, 33961781]; TEX28P2 (IntAct/BioGRID) [PMID 28514442, 33961781]; TMED6 (IntAct/BioGRID) [PMID 28514442]; TMEM30A (IntAct/BioGRID) [PMID 26186194, 28514442, 33961781]; TMPRSS3 (IntAct/BioGRID) [PMID 28514442, 33961781]; TREML2 (BioGRID) [PMID 26186194]; TSPAN17 (IntAct/BioGRID) [PMID 26186194, 28514442, 33961781]; VSIG4 (BioGRID) [PMID 26186194]; ZNRF4 (IntAct/BioGRID) [PMID 28514442, 33961781].